Gene set: PMC4177883-pone.0108051.s009.xlsx-miRNA Down mRNA up-Unnamed 3
Species: Homo sapiens
Database: Enrichr library Rummagene signatures
Study: PMC4177883
Set type: gene sets mined from supplementary tables of open-access papers
Resource: https://rummagene.com/

Labelled up (66):
- ACTN1 (actinin alpha 1)
- ANKRD13A (ankyrin repeat domain 13A)
- CARD10 (caspase recruitment domain family member 10)
- CCN1 (cellular communication network factor 1)
- CCN2 (cellular communication network factor 2)
- CD274 (CD274 molecule)
- CD44 (CD44 molecule (IN blood group))
- CD55 (CD55 molecule (Cromer blood group))
- CLIP4 (CAP-Gly domain containing linker protein family member 4)
- DNAJA4 (DnaJ heat shock protein family (Hsp40) member A4)
- EFHD1 (EF-hand domain family member D1)
- EGFR (epidermal growth factor receptor)
- EGR1 (early growth response 1)
- EHD1 (EH domain containing 1)
- ENDOD1 (endonuclease domain containing 1)
- EPHA2 (EPH receptor A2)
- EPPK1 (epiplakin 1)
- ERRFI1 (ERBB receptor feedback inhibitor 1)
- FAM110C (family with sequence similarity 110 member C)
- FLT1 (fms related receptor tyrosine kinase 1)
- FOS (Fos proto-oncogene, AP-1 transcription factor subunit)
- GADD45A (growth arrest and DNA damage inducible alpha)
- GFOD1 (Gfo/Idh/MocA-like oxidoreductase domain containing 1)
- HBEGF (heparin binding EGF like growth factor)
- HK2 (hexokinase 2)
- HSPA2 (heat shock protein family A (Hsp70) member 2)
- IER3 (immediate early response 3)
- IFRD1 (interferon related developmental regulator 1)
- IL1RAP (interleukin 1 receptor accessory protein)
- INPP5F (inositol polyphosphate-5-phosphatase F)
- IRS2 (insulin receptor substrate 2)
- JAG1 (jagged canonical Notch ligand 1)
- JPH1 (junctophilin 1)
- KLF5 (KLF transcription factor 5)
- KRT19 (keratin 19)
- KRT80 (keratin 80)
- LDLR (low density lipoprotein receptor)
- LIMS1 (LIM zinc finger domain containing 1)
- LMCD1 (LIM and cysteine rich domains 1)
- LPL (lipoprotein lipase)
- MELTF (melanotransferrin)
- NEDD9 (neural precursor cell expressed, developmentally down-regulated 9)
- NOP16 (NOP16 nucleolar protein)
- PCGF5 (polycomb group ring finger 5)
- PHLDA2 (pleckstrin homology like domain family A member 2)
- PIM1 (Pim-1 proto-oncogene, serine/threonine kinase)
- PLAU (plasminogen activator, urokinase)
- PRSS23 (serine protease 23)
- PTPRE (protein tyrosine phosphatase receptor type E)
- PXDC1 (PX domain containing 1)
- RHOBTB3 (Rho related BTB domain containing 3)
- RND3 (Rho family GTPase 3)
- SERPINE1 (serpin family E member 1)
- SGMS2 (sphingomyelin synthase 2)
- SLC7A1 (solute carrier family 7 member 1)
- SPRY4 (sprouty RTK signaling antagonist 4)
- TAGLN (transgelin)
- TBC1D22B (TBC1 domain family member 22B)
- TGFB2 (transforming growth factor beta 2)
- THBD (thrombomodulin)
- TNFRSF12A (TNF receptor superfamily member 12A)
- TNFRSF21 (TNF receptor superfamily member 21)
- TPM3 (tropomyosin 3)
- UBASH3B (ubiquitin associated and SH3 domain containing B)
- VASH2 (vasohibin 2)
- VMP1 (vacuole membrane protein 1)
